GO term: regulation of mitotic spindle assembly
Species: Gallus gallus
Database: Gene Ontology annotations
Description: Any process that modulates the frequency, rate or extent of mitotic spindle assembly.
Identifier: GO:1901673
Synonyms: regulation of spindle assembly involved in mitosis
Parent terms: is a regulation of mitotic spindle organization; is a regulation of spindle assembly
Regulates: regulates mitotic spindle assembly
Aspect: biological process
Evidence codes: IBA biological aspect of ancestor; IEA electronic annotation

Genes annotated directly (5):
- TPR (translocated promoter region, nuclear basket protein): involved in, IBA; IEA
- RCC1 (regulator of chromosome condensation 1): involved in, IBA
- RPGR (retinitis pigmentosa GTPase regulator): involved in, IBA
- CCSAP (centriole, cilia and spindle associated protein): involved in, IBA; IEA
- NAT9 (N-acetyltransferase 9 (putative)): involved in, IBA

Genes annotated directly: involved in, IEA (13):
- PLK1 (polo like kinase 1)
- VPS4B (vacuolar protein sorting 4 homolog B)
- EML3 (EMAP like 3)
- CHMP5 (charged multivesicular body protein 5)
- CHMP4C (charged multivesicular body protein 4C)
- CHMP7 (charged multivesicular body protein 7)
- CHMP2B (charged multivesicular body protein 2B)
- DRG1 (developmentally regulated GTP binding protein 1)
- CHMP1B (charged multivesicular body protein 1B)
- CHMP3 (charged multivesicular body protein 3)
- HNRNPU (heterogeneous nuclear ribonucleoprotein U)
- CHMP2A (charged multivesicular body protein 2A)
- CEP97 (centrosomal protein 97)
